Transcription factor: CEBPE (CCAAT enhancer binding protein epsilon)
Species: Homo sapiens
Database: ChEA3 tissue library, retina
Content: genes co-expressed with the factor in samples of this tissue

Co-expressed genes (300):
RP11-719K4.3, PLAC9, ITLN2, PENK, TBC1D3H, CTAG2, LINC02572, SPATA19, ODAM, TNNC1, RP11-267M23.7, HSPB3, RPL37P4, RP11-321E2.10, OR10A3, FKBP2, C1QTNF5, BCAM, RP11-342M1.6, CTSV, RCN3, CD320, TRAV30, SDF2L1, TMEM191A,
EDN2, RP11-548B3.3, AJ239318.1, FBLN5, SELENOM, PDLIM4, CDX1, ALKAL1, AC112497.1, RP13-359K18.1, LEFTY2, UROS, CHPF, SSR4, SPATA31A3, SGCA, AP000244.11, CXCR5, LRPAP1, RHOB, CTD-3187F8.6, NPC2, KRTAP7-1, ASPHD1, MICALL2,
ATOX1, CIB1, MFAP4, RHOXF1P3, AP000349.1, AP000349.2, VKORC1, SHISA8, CA7, MMP11, CCNO, CD81, COPZ2, NMB, BMP4, SMPD1, PRRX1, SIL1, CERCAM, TMED1, RP11-775B15.3, NPAS1, P3H3, HOMER3, BGN,
FXYD4, PDIA3, PLOD1, CNPY3, DNASE1L1, RP11-34P13.15, AC005758.1, ORAI3, CMC4, SWI5, SEMA3B, KIAA2013, RP11-455B2.9, RPS18P6, LMAN2, CTSL, BSG, COL14A1, EFEMP1, B4GALT7, SBK2, TMED9, TIMP1, DNASE2, UTS2R,
TEX36, AC004129.7, CHID1, PIGT, RP11-40F6.1, ISOC2, SLC33A2, YIPF2, DOK7, MIEN1, EPS8L2, SDF4, PHPT1, ACP2, PLAAT3, SCRN2, PRR13P5, PPIB, JMJD8, GAS2L1P2, FAAP20, CDRT15P10, CYB5D2, SMIM2, PLPPR2,
TMEM121, HAND2, ATP6V0E1, COMT, C8G, PODNL1, RP11-342M1.7, RP11-120I21.3, PHLDA3, PGLS, TMEM219, ERP29, RAB24, KLHL31, AC024592.12, ART5, KRTAP21-2, RP11-788M5.3, BPIFB1, AC004980.8, GBA1, SSTR4, TP53I3, COL9A2, YWHABP1,
ZNF579, ZMYND15, RP11-490D19.11, HBZP1, GLB1, FCGRT, IDUA, CST3, RP11-295K3.1, LOXL1, CEMP1, GAMT, AC023347.2, GADD45B, CUTA, NAGLU, ARSA, FAM174C, HYAL3, PRDX4, CENPVL3, SUMF2, GGTLC2, AL513523.1, AL513523.2,
TSPAN15, MEF2B, B3GNT9, KLHDC7A, SHISA4, GLMP, BBLN, SLC67A1, GPAA1, TEKT5, SMPDL3B, CTC-326K19.6, AGPAT2, TSPAN12, SIGMAR1, CTSD, RP11-134F2.8, STX4, OST4, PLD3, DNAJB11, IL21, SPDEF, RP11-757O6.6, LAYN,
EMC7, F2RL2, RP11-565P22.6, CALD1, TRMT2A, SLC25A39, TMEM117, UNC93B3, CTSZ, SPARC, SLC38A10, ELL3, KLHL30, AGTRAP, DEXI, CSRNP1, RP11-392E22.3, SERTAD3, RABAC1, GGN, BCAT2, RGS14, DHX58, DGCR6L, FUCA2,
B4GALT1, MARVELD1, TMEM129, CCNP, CD63, NUCB1, CST6, PRKCSH, SSNA1, ADAMTSL4, G6PC3, TSPO, GIPC1, GCAT, RPL29P29, TOMM20P3, RP4-583P15.14, RARA, MAN2B1, C1QTNF12, EFEMP2, BCAP31, ZNF628, TMEM14C, CADM4,
STX10, SSMEM1, JOSD2, GPRC5C, DPP7, NUCB2, FTLP14, ADAM15, AC092933.3, FUCA1, ADAMTSL5, B9D1, TSPAN10, FHIP2B, SERF2, RPLP1, ECHS1, ITGB1BP1, ETV2, PNKP, WBP1L, LMF2, BIRC7, TMEM72, TRAV8-3,
GPX1, BABAM1, IER2, MAN2B2, UBTD1, PLXNB3, EDEM2, CPVL, LCN12, MMP28, NOG, NR1H2, MBD3, CDK2AP2, TIMM13, LAMTOR4, GPR78, UBXN6, AP2M1, PTPA, CSTB, MYDGF, CCDC51, THAP7, RP11-259P15.4
